Relations of Saccharomyces cerevisiae SMC5 in curated interaction databases, through Pathway Commons

SMC5 interacts with COG4 (IntAct/BioGRID) [PMID 18719252]; GCN1 (IntAct) [PMID 14690591]; MHF1 (BioGRID) [PMID 25956905]; MHF2 (BioGRID) [PMID 25956905]; NUF2 (BioGRID) [PMID 22875988]; SAP1 (IntAct/BioGRID) [PMID 14690591, 18719252]; SLX4 (BioGRID) [PMID 21642432]; SMC6 (IntAct/BioGRID) [PMID 14690591, 15738391, 19141609, 25135640, 26299966]; SPC24 (IntAct/BioGRID) [PMID 10688190, 22875988]; SSA1 (IntAct) [PMID 19536198].
SMC5 is in a complex with SMC6 (IntAct) [PMID 14681455].